Organism: Rattus norvegicus
Source: miEAA, GO Annotations indirect mature

microRNAs (12):
rno-miR-150-5p rno-miR-181a-5p rno-miR-203a-3p rno-miR-206-3p rno-miR-29a-3p rno-miR-29b-3p rno-miR-30a-5p rno-miR-30b-5p rno-miR-30c-5p rno-miR-34a-3p rno-miR-34a-5p rno-miR-433-3p

microRNA set: positive regulation of transcription from RNA polymerase II promoter in response to hypoxia (GO:0061419)
